Short 2nd metacarpal
Homo sapiens, Human Phenotype Ontology gene annotations

Short second metacarpal bone because of developmental hypoplasia.

Identifier: HP:0010038
Synonyms: Rudimentary 2nd metacarpal; Shortened 2nd long bone of hand
Parent terms: is a Aplasia/Hypoplasia of the 2nd metacarpal; is a Short metacarpal

Genes with this phenotype in their diseases (3):
- BMP2 (bone morphogenetic protein 2): Brachydactyly type A2 (ORPHA:93396, occasional)
- BMPR1B (bone morphogenetic protein receptor type 1B): Brachydactyly type A2 (ORPHA:93396, occasional)
- GDF5 (growth differentiation factor 5): Brachydactyly type A2 (ORPHA:93396, occasional)
